# Chylomicron assembly

Organism: Homo sapiens
Source: Harmonizome dataset Reactome Pathways 2024
Set type: pathway
Association: protein-pathway associations from curated pathways
Measurement: association by literature curation

The aggregation and arrangement of proteins and lipids in the intestine to form a chylomicron. (Gene Ontology, GO_0034378)

Genes (10):
- P4HB (prolyl 4-hydroxylase subunit beta)
- APOC2 (apolipoprotein C2)
- APOA4 (apolipoprotein A4)
- APOC3 (apolipoprotein C3)
- APOB (apolipoprotein B)
- APOE (apolipoprotein E)
- MTTP (microsomal triglyceride transfer protein)
- SAR1B (secretion associated Ras related GTPase 1B)
- APOA2 (apolipoprotein A2)
- APOA1 (apolipoprotein A1)

Link: https://reactome.org/PathwayBrowser/#/R-HSA-8963888
